Organism: Rattus norvegicus
Source: Gene Ontology annotations
Aspect: molecular function
Evidence codes: IDA direct assay; IEA electronic annotation; ISO sequence orthology

Genes annotated directly (1):
- Pam (peptidylglycine alpha-amidating monooxygenase): enables, IDA PMID:10079066; IDA PMID:16405966; IEA; ISO

GO term: peptidylamidoglycolate lyase activity
Catalysis of the reaction: peptidylamidoglycolate = peptidyl amide + glyoxylate.
Identifier: GO:0004598
Parent terms: is a amidine-lyase activity; is a catalytic activity, acting on a protein
